Organism: Mus musculus
Source: miEAA, GO Annotations indirect mature

microRNAs (1):
mmu-miR-30e-5p

microRNA set: histone H2AS1 kinase activity (GO:0044024)
